# respiratory growth: normal rate (iron(2+) sulfate)

Organism: Saccharomyces cerevisiae S288C
Source: Saccharomyces Genome Database phenotype annotations

Genes whose perturbation gives this phenotype (1):
- GEF1 (Gef1p): unspecified, classical genetics, YPGE PMID:7505388

Parent terms: is a respiratory growth: normal rate
